GO0055119 relaxation of cardiac muscle
Homo sapiens, miEAA, miRWalk GO mature

microRNAs (2):
- hsa-miR-335-5p
- hsa-miR-22-3p
